Organism: Homo sapiens
Source: Harmonizome dataset JASPAR Predicted Transcription Factor Targets
Set type: transcription factor
Association: target gene-transcription factor associations predicted using known transcription factor binding site motifs
Measurement: association by computational motif search

Genes (2780):
A2ML1 AAAS AAK1 AARD ABCA12 ABCA4 ABCB5 ABCB6 ABCC5 ABCE1 ABHD17B ABHD2 ABITRAM ABL2 ABR ABRACL ABTB2 ABTB3 ACACA ACADM ACBD4 ACKR2 ACKR4 ACSBG1 ACSL3
ACTL6A ACTN1 ACTN3 ACTN4 ACTR3C ACVR1C ACYP1 ACYP2 ADAD1 ADAM17 ADAMTS13 ADAMTS6 ADAMTSL1 ADAP2 ADAT2 ADCY10 ADGRB2 ADGRD1 ADGRF1 ADGRF2P ADGRF3 ADGRV1 ADH7 ADM5 ADNP2
ADORA2B ADPRH ADRB3 ADTRP AFAP1L2 AFF1 AFF3 AFTPH AGAP2 AGGF1 AGL AGMAT AGPAT3 AGTR1 AHCY AHI1 AIG1 AIMP2 AK7 AKAP13 AKAP14 AKAP19 AKAP5 AKAP6 AKAP7
AKR1C1 AKR1C2 AKR1C3 AKR1C4 AKR7A3 AKT3 ALAS2 ALCAM ALDH1A1 ALDH2 ALDH3B2 ALG10 ALG11 ALK ALKBH1 ALS2 AMACR AMER1 AMMECR1 AMPD1 AMPD2 ANAPC1 ANK1 ANK2 ANK3
ANKRD22 ANKRD28 ANKRD30B ANKRD35 ANKRD42 ANKRD45 ANKRD50 ANKRD55 ANKS1B ANO6 ANO7 ANXA3 ANXA6 AOC3 AOX1 AP1G1 AP3S2 AP4M1 AP5M1 AP5Z1 APAF1 APC APOA4 APOBEC1 APOBEC3H
APOBEC4 APOL1 APOL2 APOL3 APP AQP2 ARB2A ARCN1 ARFIP1 ARHGAP18 ARHGAP19 ARHGAP22 ARHGAP24 ARHGAP26 ARHGAP28 ARHGAP40 ARHGAP42 ARHGEF11 ARHGEF12 ARHGEF19 ARHGEF25 ARHGEF26 ARHGEF37 ARHGEF38 ARID3A
ARL13B ARL5A ARMCX5 ARMCX5-GPRASP2 ARMS2 ARPIN-AP3S2 ARPP21 ARR3 ARRB1 ARRDC3 ARSA ARSI ART5 AS3MT ASAH1 ASB14 ASB15 ASB17 ASB4 ASB9 ASCC1 ASCC3 ASIC5 ASMT ASPH
ASRGL1 ASXL2 ASXL3 ATAD2B ATF3 ATF7IP ATL1 ATL3 ATOH7 ATP10B ATP10D ATP1B4 ATP2A2 ATP2B1 ATP5F1B ATP6V0A1 ATP6V0A4 ATP6V0D2 ATP6V0E2 ATP6V1C2 ATP8A1 ATRAID ATXN2L ATXN3 ATXN7
AURKA AURKC AVEN AWAT2 AZI2 B3GALNT1 B3GALT2 B3GALT5 B4GALT3 BAAT BABAM1 BACH1 BAG5 BAIAP2 BANF1 BANK1 BANP BAZ1A BBIP1 BBOX1 BBS12 BBS7 BCAP29 BCAR1 BCKDHA
BCL2A1 BCR BDH2 BEND3 BEX2 BICD2 BIRC2 BIRC8 BLNK BLOC1S5 BMP5 BMPR1A BMX BNIP1 BNIPL BORCS7 BPIFB2 BPNT2 BRD4 BRD7 BRD8 BRS3 BRWD3 BTBD8 BTC
BTG2 BTG3 BTN3A2 BTNL8 BTNL9 BUB1 BUD13 C10orf120 C12orf57 C12orf60 C14orf39 C15orf32 C15orf40 C16orf46 C17orf58 C1orf115 C1orf87 C1orf94 C1QL1 C1QTNF6 C22orf31 C2CD4A C2orf15 C2orf66 C3orf36
C4BPB C5orf46 C6 C6orf141 C6orf163 C7orf25 C8orf44-SGK3 C8orf48 CA5B CAAP1 CABS1 CABYR CACHD1 CACNB2 CACNB4 CACYBP CADM1 CAGE1 CALCA CALCOCO1 CALCR CALM1 CALML4 CALR3 CAMK1G
CAMKK1 CANX CAPN1 CAPN13 CAPN3 CAPN7 CAPN9 CAPNS2 CARD16 CARD17P CARD18 CARD8 CARF CASD1 CASP10 CASP5 CASP8 CAST CATSPERB CATSPERE CBFA2T3 CBLB CBLIF CBLL1 CBR1
CBS CBX5 CBX6 CC2D2B CCDC102B CCDC107 CCDC112 CCDC13 CCDC158 CCDC159 CCDC171 CCDC178 CCDC28A CCDC28B CCDC51 CCDC54 CCDC69 CCDC73 CCDC81 CCDC90B CCDC91 CCDC97 CCL1 CCL19 CCL7
CCN1 CCNB3 CCND2 CCNI CCNI2 CCNJL CCNK CCR6 CD109 CD163 CD163L1 CD180 CD1B CD1C CD1E CD2 CD200R1 CD200R1L CD207 CD209 CD226 CD274 CD2AP CD300LB CD300LD
CD300LG CD320 CD3D CD53 CD69 CD79A CD79B CD8A CDC14B CDC16 CDC20 CDC25B CDC26 CDC42EP4 CDC5L CDCA4 CDCA7 CDCA7L CDH13 CDH26 CDH8 CDK1 CDK16 CDK17 CDK2
CDK5RAP2 CDKL3 CDKN1A CDKN2B CDKN3 CEACAM3 CEACAM4 CELA2A CELF1 CELF2 CELF6 CENPB CENPBD1P CENPC CENPF CENPH CENPL CEP112 CEP128 CEP135 CEP20 CEP44 CEP55 CEP83 CEP85L
CER1 CERKL CERT1 CES1 CES5A CETN1 CFAP141 CFAP53 CFAP58 CFAP61 CFC1 CFHR3 CFLAR CGA CGGBP1 CHCHD1 CHCHD3 CHD3 CHD6 CHD8 CHGB CHM CHMP4C CHRNA1 CHRNE
CHSY1 CHURC1 CIC CISD2 CKAP4 CKB CKLF CLASP1 CLCA4 CLCN4 CLDN10 CLEC12A CLEC1A CLEC2D CLEC7A CLGN CLIC2 CLLU1 CLLU1-AS1 CLMP CLOCK CLPS CLPTM1 CLRN3 CLTB
CLU CMAS CMKLR2 CMSS1 CMYA5 CNBD2 CNEP1R1 CNGA2 CNNM4 CNOT11 CNOT6L CNR2 CNRIP1 CNTN3 CNTN4 CNTNAP2 CNTNAP4 COA6 COG2 COG6 COL11A1 COL11A2 COL19A1 COL3A1 COL4A4
COL5A1 COL5A2 COL6A5 COL8A1 COL9A1 COL9A2 COMMD1 COMMD10 COMMD3 COPA COPB1 COPS8 COQ10B COQ9 CORIN COX4I1 COX7A2 COX8C COXFA4L3 CPD CPEB3 CPLX2 CPN1 CPS1 CPSF4L
CPSF6 CPT1A CR1 CRADD CRBN CREBL2 CREG2 CRISP1 CRNN CRYGC CRYZL1 CSDE1 CSF3 CSMD3 CST7 CSTA CTAGE4 CTAGE6 CTNNA2 CTNNA3 CTNNBIP1 CTSC CTSO CTSS CTTN
CTTNBP2 CUL3 CXCL11 CXCL13 CXCL14 CXCL17 CXXC4 CYB5R2 CYP11A1 CYP11B1 CYP1A2 CYP2A6 CYP2B6 CYP2C18 CYP2E1 CYP3A5 CYP4A11 CYP4A22 CYP4F11 CYP51A1 CYRIB CYTH3 CYYR1 DAB2 DACH2
DAG1 DAPK3 DAPL1 DAZL DCAF12L1 DCBLD1 DCC DCDC1 DCK DCLK3 DCN DCTN1 DDAH1 DDO DDR1 DDX11 DDX17 DDX18 DDX23 DDX3X DDX54 DDX59 DECR1 DEDD DEFA6
DEFB119 DEFB126 DEFB132 DENND1A DENND1B DENND2B DENND3 DERA DET1 DGKA DHCR24 DHRS2 DHRS9 DHX32 DHX40 DIABLO DICER1 DIO2 DIRC1 DIS3 DISC1 DIXDC1 DKK4 DLC1 DLEC1
DLG1 DLG2 DLG3 DLGAP2 DLK1 DLL1 DMAP1 DMBX1 DMD DMRT1 DMRT3 DMRTA1 DMXL2 DNAH17 DNAH5 DNAH7 DNAH9 DNAI2 DNAJA2 DNAJB12 DNAJB13 DNAJB4 DNAJB7 DNAJC28 DNM1
DNTT DOK4 DOK6 DPEP3 DPH5 DPH6 DPP10 DPY19L2 DPYSL3 DSCR4 DSE DSEL DSP DST DSTYK DTHD1 DTNA DTX4 DUSP13B DUSP15 DUSP19 DUSP6 DYNC1I2 DYNC2LI1 DYRK1A
DZIP1L E2F3 E2F6 E4F1 EARS2 EBAG9 EBF2 ECE1 ECHS1 ECI1 ECM2 ECT2 EDNRB EDRF1 EEF1AKMT1 EEF2 EFEMP1 EFHD1 EFL1 EGFR EGLN2 EGLN3 EGR2 EHF EHHADH
EID1 EIF2AK1 EIF2AK2 EIF2D EIF3C EIF3CL EIF3E EIF4E EIF4E3 EIF4EBP2 EIF4ENIF1 EIF4G2 ELAPOR2 ELAVL4 ELF1 ELF3 ELMO1 ELMOD1 ELOA2 ELOVL2 ELOVL6 ELP3 EMCN EME1 EMILIN2
ENDOU ENOX1 ENOX2 ENPEP ENPP1 ENPP5 ENTPD4 EPB41L1 EPB41L3 EPB42 EPG5 EPHA1 EPHA5 EPHA6 EPHA7 EPHA8 EPHB6 EPHX4 EPM2A ERG ERGIC3 ERICH6B ERN2 ERP27 ERVFRD-1
ERVV-2 ESCO2 ESF1 ESM1 ESPNL ESR1 ETNK1 ETNPPL ETS1 ETV1 ETV3 ETV5 EVA1B EVC2 EXD2 EXO1 EXPH5 EYA1 EYS F2RL1 F2RL2 F8A1 FA2H FAAH2 FABP1
FABP4 FABP7 FADD FAHD2A FAHD2B FAM110C FAM111A FAM117A FAM124B FAM135A FAM13A FAM169BP FAM177B FAM178B FAM194C FAM204A FAM217A FAM3B FAM43B FAM47A FAM76A FAM78B FAM81B FANCI FANCL
FAR2 FARSB FAT3 FAXC FBXL13 FBXL4 FBXO16 FBXO22 FBXO24 FBXO3 FBXO4 FBXO5 FBXO8 FBXO9 FBXW11 FBXW7 FCAMR FCF1 FCHO1 FCHSD1 FCRL1 FCRLA FCRLB FDX1 FEM1C
FFAR3 FGD4 FGF1 FGF14 FGF5 FGF7 FGFBP3 FGFR2 FH FHIP1B FHIP2A FHL1 FHL2 FIGNL1 FILIP1L FIZ1 FKBP5 FKBP7 FLT4 FMO2 FMR1NB FNDC3A FOLH1B FOSL2 FOXB1
FOXM1 FOXO3 FOXP2 FOXRED2 FREM1 FRMD1 FRMD4B FRMD6 FRMPD2 FRZB FSTL3 FSTL4 FTHL17 FUT9 FXN FXYD3 FYRD1 FYTTD1 FZD1 FZD2 FZD3 FZD9 G6PC1 GAB2 GAB3
GABARAPL1 GABRA1 GABRA5 GABRB3 GABRR1 GADD45A GALC GALK2 GALNT1 GALNT10 GARIN1A GARIN5B GARNL3 GARRE1 GAS2 GAS7 GAS8-AS1 GBA1 GBE1 GBP3 GBP4 GCK GCNT2 GCNT7 GCOM1
GDAP1L1 GDPD1 GEMIN8 GEN1 GET1 GFI1B GGA3 GIMAP2 GIN1 GINM1 GJA1 GJA3 GJB2 GJB7 GJD4 GK2 GLCE GLIPR2 GLS GLT8D2 GMFB GNAI1 GNAQ GNAT2 GNB3
GNG5 GNGT1 GNPTAB GNRHR GOLGA3 GOLGA7 GOPC GOSR2 GP6 GPBP1 GPC5 GPCPD1 GPR157 GPR15LG GPR18 GPR183 GPR75 GPR75-ASB3 GPR84 GPR85 GPR88 GPRC5B GRAMD2B GRB10 GREM2
GRHPR GRIA1 GRIN3A GRIP1 GRIPAP1 GRK6 GRM5 GRPR GRWD1 GSAP GSE1 GSS GSTA1 GSTCD GSTM3 GSX1 GTF2A1L GTF2A2 GTF2E1 GTF2H4 GTF3C4 GTSF1 GUCA1C GUCY2D GYPA
GZMH GZMK H2AC1 H2AC11 H2AC16 H2AC17 H2AC6 H2AC8 H2BC11 H2BC12 H2BC17 H2BC18 H2BC21 H2BC8 H2BW2 H3-3A H3-3B H3-5 H3C11 H4C13 H4C14 H4C16 HABP2 HADHA HAUS2
HBB HBG1 HBG2 HDAC11 HDAC8 HDAC9 HDGF HDX HEATR6 HELQ HEMK2 HEPN1 HERC4 HERC5 HES6 HESX1 HFE HHAT HINT3 HIPK1 HIVEP3 HK2 HLA-DMB HLA-DOA HLA-DQA1
HLA-DRB1 HLA-DRB4 HLA-DRB5 HMGA1 HMGCL HMGXB4 HMHB1 HMX2 HNF1B HNRNPA1L2 HNRNPH2 HOOK1 HOPX HORMAD1 HOXA1 HOXA3 HOXC4 HOXC6 HOXC8 HPS1 HPS3 HPSE HRH4 HSD17B12 HSD17B6
HSD3B7 HSF2 HSFY1 HSFY2 HSPH1 HTN3 HTR3E HTR4 HUWE1 HYDIN HYI HYPK ICA1 ICE2 ICOS ID4 IDE IDH3G IDNK IFI44 IFIT1 IFIT3 IFNA10 IFNA13 IFNA14
IFNA16 IFNA17 IFNA21 IFNA4 IFNA7 IFNA8 IFNB1 IFNK IFNW1 IFRD1 IFT57 IFTAP IGF1 IGFL2 IGFL4 IGIP IGSF11 IKBIP IKZF5 IL15 IL1B IL2 IL23R IL25 IL27RA
IL33R IL36R IL37 IL5RA IL9 ILDR1 IMMP2L ING1 INIP INSC INSYN2B INTS10 INTS12 INTS5 INTS6 INTU IPCEF1 IPO5 IPO8 IPPK IQCF3 IQCJ IQSEC2 IRAG1 IRF3
IRX4 ISG15 ISG20 ISYNA1 ITGA1 ITGA11 ITGA6 ITGA9 ITGAL ITGAV ITGB2 ITK ITPKB ITPR2 ITPR3 ITPRID1 ITPRIP ITSN1 IVD IYD JARID2 JKAMP JMJD1C JMY JRK
JRKL KALRN KANK1 KANSL1 KANSL1L KASH5 KAZN KBTBD12 KBTBD7 KBTBD8 KCNA1 KCNC4 KCNE1 KCNE3 KCNE4 KCNH5 KCNIP4 KCNJ13 KCNJ15 KCNJ16 KCNJ6 KCNK1 KCNK10 KCNK16 KCNK2
KCNK3 KCNMB3 KCNN3 KCNQ1 KCNQ3 KCNRG KCTD1 KCTD12 KCTD4 KDELR3 KDM1A KDM2B KDM3A KDM5C KERA KHDC3L KHDRBS3 KIAA0319 KIAA0586 KIF17 KIF25 KIF2A KIF6 KIFAP3 KIFC3
KIN KISS1R KLB KLF10 KLF5 KLF6 KLHL13 KLHL27 KLHL3 KLHL32 KLHL7 KLHL8 KLK7 KLRC1 KLRC2 KLRC3 KLRC4 KLRC4-KLRK1 KLRD1 KMT2A KNG1 KPNA1 KPNA4 KPNA5 KRABD4
KRT10 KRT10-AS1 KRT12 KRT2 KRT222 KRT38 KRT6B KRT76 KRT84 KRTAP1-1 KRTAP1-3 KRTAP10-3 KRTAP10-8 KRTAP13-1 KRTAP19-8 KRTAP21-3 KRTAP22-2 KRTAP25-1 KRTAP3-1 KRTAP4-8 KRTAP5-5 KRTAP5-8 KRTAP6-3 KRTAP7-1 KRTAP9-3
KRTAP9-4 KRTAP9-9 KYNU L3MBTL4 LAMA2 LAMA4 LAMC1 LAMC2 LAMP5 LAMTOR4 LASP1 LAX1 LCA5 LCE3D LCLAT1 LCOR LDB2 LDHC LDLRAD3 LEFTY2 LEMD1 LEMD2 LENG9 LEPR LEPROT
LGALS13 LGALS14 LGALS16 LGALS9B LGSN LHFPL7 LILRB1 LIMA1 LIMK2 LIMS1 LIMS3 LIN37 LIN7A LINC01465 LINGO2 LINS1 LIPF LIPI LIPM LLPH LMAN2L LMO3 LMO7 LOC100132146 LOC100533997
LOC154872 LOC286238 LOC81691 LPL LPO LPXN LRFN3 LRGUK LRIF1 LRIG2 LRIT3 LRP12 LRP1B LRRC10 LRRC7 LRRCC1 LRRN3 LRRTM3 LRRTM4 LRTOMT LSM10 LSM4 LTAP1 LTB4R2 LUZP1
LUZP2 LY6E LYN LYPLA2 LYRM7 LYSMD2 LYSMD3 LYSMD4 LYZL1 LZTFL1 MAB21L1 MAB21L2 MACC1 MACIR MACROD2 MACROH2A1 MAD2L1BP MAEA MAG MAGEA10 MAGEA2 MAGEA9 MAGED1 MAGED2 MAGEL2
MAGOHB MAL2 MAML1 MAML3 MAMLD1 MAN1C1 MANEA MANSC1 MAP2K5 MAP3K13 MAP3K4 MAP3K7 MAP4K1 MAP9 MAPK10 MAPK13 MAPKBP1 MAPRE2 MAPT MARS2 MASTL MBD2 MBIP MBNL3 MBOAT1
MCC MCEMP1 MCF2 MCFD2 MCM9 MCPH1 MCUR1 MDFIC ME3 MED12 MED26 MEF2B MEF2C MESP1 METTL21C METTL2A METTL2B METTL4 MFGE8 MFN2 MGAM MGAT1 MGAT4A MGAT5B MICAL3
MICOS10 MICU1 MID1 MID1IP1 MID2 MIER1 MINDY1 MIPOL1 MISO1 MITD1 MITF MLF1 MLPH MMD2 MMP15 MMP17 MMP20 MMP28 MMP7 MND1 MOAP1 MOB4 MOCS2 MORC1 MORC4
MOSPD2 MPDU1 MPEG1 MPP7 MR1 MRM1 MROH6 MRPL1 MRPL17 MRPL24 MRPL30 MRPL37 MRPL46 MRPL54 MRPL57 MRPS18A MRPS21 MRPS27 MRPS9 MS4A3 MS4A4A MS4A8 MSH6 MSRA MSRB2
MSRB3 MSTN MTA2 MTA3 MTFR1 MTG2 MTMR2 MTREX MTRNR2L1 MTRNR2L4 MTUS1 MTUS2 MTX3 MUC20 MUC7 MUSTN1 MX1 MXD4 MYB MYC MYH1 MYH2 MYH7B MYL1 MYL4
MYLK MYMK MYO16 MYO18A MYO19 MYO3A MYO3B MYO6 MYOCD MYOM1 MYOT MZT1 NAA11 NAA20 NAA38 NAALADL2 NACA2 NANOG NAPEPLD NAT1 NBAS NBL1 NBN NBPF15 NBPF9
NCALD NCKAP1L NCOA5 NCOA7 NCOR1 NDOR1 NDST3 NDST4 NDUFA10 NDUFA9 NDUFB2 NDUFC2 NDUFS4 NDUFS6 NDUFS8 NEBL NECAP2 NEDD4 NEDD4L NEDD9 NEK1 NEK10 NENF NEO1 NET1
NETO1 NEXMIF NFE2 NFIA NFKBIL1 NFKBIZ NFRKB NFXL1 NHEJ1 NHLH1 NHP2 NHSL1 NIBAN1 NINL NIPBL NIT2 NLGN4Y NLRC4 NLRP10 NLRP8 NLRX1 NMBR NMNAT2 NMUR1 NOMO2
NOMO3 NOS1AP NOTO NOVA1 NOX1 NPHP4 NPHS2 NPRL3 NR1I3 NR2C1 NR2E3 NR3C1 NR4A1 NR5A2 NR6A1 NRARP NRDE2 NREP NRIP1 NRL NRSN1 NRTN NRXN1 NSD2 NSMCE3
NT5C NT5C3A NTN4 NTNG1 NTRK2 NUBPL NUDCD3 NUDT3 NUP153 NUP62CL NUS1 NUTM2F NUTM2G NXF2B NXPE3 NXT1 NXT2 OAT OCSTAMP ODAD4 ODR4 OGDHL OGFOD1 OLFML2A OLFML3
OPRM1 OPRPN OPTC OR10A4 OR10W1 OR12D3 OR13A1 OR2L13 OR2S2 OR4A5 OR4C13 OR51Q1 OR52B4 OR52D1 OR56B1 OR5B12 OR5B2 ORAI1 ORC5 ORC6 OSBP OSBPL3 OSTC OSTF1 OTC
OTOA OTOR OTUD3 OTX2 OVGP1 OVOL2 OXR1 P2RX3 P2RY12 P2RY14 P3H2 P4HA1 P4HA3 PABIR2 PABIR3 PABPC4L PACC1 PACRG PAFAH1B2 PAGE2 PAK4 PAK5 PAK6 PALLD PALM2AKAP2
PAPSS1 PAQR4 PARD3 PARK7 PARP11 PARP15 PARP16 PARP2 PATZ1 PBX1 PCBD1 PCBD2 PCDH11X PCDH15 PCDH8 PCDHA11 PCDHA12 PCDHAC2 PCDHGA2 PCID2 PCLAF PCMTD2 PCNA PCTP PCYT1A
PCYT1B PDCD5 PDCL2 PDE11A PDE2A PDE4D PDE4DIP PDE6B PDGFD PDHX PDIA4 PDK2 PDLIM5 PDZD11 PDZK1 PEG10 PEG3 PELO PET117 PEX14 PEX2 PFKFB3 PFKFB4 PFKM PGAP3
PGAP6 PGBD2 PGBD4 PGCKA1 PGK1 PGK2 PGP PGPEP1L PHACTR1 PHACTR4 PHAX PHC2 PHC3 PHF1 PHF23 PHF6 PHIP PHLDB2 PHTF2 PHYHIPL PI16 PI4KB PICK1 PIEZO2 PIGH
PIGT PIK3R4 PIKFYVE PIM2 PIP PIP4P2 PIRT PITX1 PITX2 PIWIL4 PJA1 PKD1L1-AS1 PLA1A PLA2G2A PLA2G4D PLA2G7 PLAC4 PLAC8 PLAU PLBD2 PLCD4 PLD2 PLD3 PLEKHA3 PLEKHA5
PLEKHA7 PLEKHG2 PLEKHG3 PLEKHG4 PLEKHG7 PLEKHS1 PLET1 PLP2 PLPP1 PLS1 PLSCR2 PLSCR4 PMAIP1 PMCH PMEL PMFBP1 PMVK PNCK PNLDC1 PNPLA3 POC1B POC5 POF1B POLE2 POLE4
POLI POLM POLR2G POLR3B POLR3D POLR3GL POM121 POM121C POMGNT2 POMP POMT2 PORCN POTED POU1F1 POU2F1 POU2F3 POU3F4 PPA1 PPARGC1A PPARGC1B PPDPFL PPFIBP1 PPIAL4D PPIAL4F PPIG
PPIP5K2 PPM1H PPP1R12A PPP1R12B PPP1R1A PPP1R21 PPP1R9A PPP2R3A PPP2R5E PPP3CC PPP4R2 PRAMEF10 PRAMEF11 PRAMEF14 PRAMEF15 PRAMEF9 PRB1 PRB2 PRDM1 PRDX5 PRELID3A PRH2 PRICKLE1 PRIM2 PRKAA1
PRKAB1 PRKACB PRKAG3 PRKD2 PRKD3 PRKG2 PRKX PRMT2 PRNP PROM2 PROS1 PRPH2 PRPS1 PRPSAP2 PRR16 PRR23C PRR4 PRRC2A PRRC2B PRRG1 PRRX1 PSAP PSD4 PSEN1 PSIP1
PSMA1 PSMC2 PSMD6 PSME1 PSME3 PSMG4 PTBP2 PTDSS2 PTGER3 PTGR1 PTH2R PTPN2 PTPRD PTPRH PTPRU PUM2 PWP2 PWWP2A PYDC1 PYGB PYM1 QDPR QPCT QPCTL QTGAL
QTMAN RAB18 RAB19 RAB26 RAB3IP RAB40A RAB40AL RAB40B RAB4B RAB7A RABEP1 RABEP2 RABGAP1L RABL2A RABL2B RAD51AP2 RAD51B RAD54B RAD54L2 RADX RAET1E RAF1 RAG2 RALGAPA1 RALYL
RANGAP1 RANGRF RAP1A RAP2B RAP2C RAPGEF1 RAPGEF4 RARB RARRES2 RARS1 RASA1 RASD1 RASGRP3 RASGRP4 RASSF10 RASSF4 RASSF5 RASSF8 RASSF9 RAVER2 RBAK-RBAKDN RBBP9 RBCK1 RBFOX2 RBM11
RBM19 RBM41 RBM46 RBM5 RBM7 RBMX2 RBMXL3 RBP1 RBPJ RCAN1 RCC2 RDH14 RDH5 RDX REC114 REEP3 REG1B REL RELCH RERG RERGL REST RETREG1 REV1 REV3L
REXO1 RFPL2 RFX1 RFX4 RFX8 RFXAP RGL1 RGPD1 RGS2 RGS21 RGS4 RGS5 RGS8 RGSL1 RHAG RHOBTB2 RIDA RIGI RILPL2 RIMS1 RIMS3 RIOK2 RIPK2 RIPK3 RIT1
RLIM RMC1 RMDN2 RMND5A RMP64 RND1 RNF113A RNF128 RNF133 RNF139 RNF144B RNF146 RNF157 RNF180 RNF181 RNF19A RNF20 RNF24 RNF4 RNF40 RNF43 RNF6 ROBO1 ROPN1L ROR1
ROS1 RP9 RPA2 RPAIN RPL10A RPL10L RPL11 RPL21 RPL23 RPL28 RPL32 RPL34 RPL35A RPL39L RPP30 RPS12 RPS14 RPS19 RPS19BP1 RPS23 RPS27A RPS6 RPSA RRAGA RRAS
RRM2B RSF1 RSPH1 RSPO1 RSRC2 RSRP1 RTBDN RTN1 RTN4 RTTN RUBCN RUNX1T1 RUVBL1 RXFP2 RXFP3 RXYLT1 RYR1 S100A7A S100A8 S1PR2 SAA2 SAAL1 SACK1B SAMD7 SAMD9
SAMTOR SAP30BP SARAF SAT2 SBF2 SCAF1 SCAMP5 SCAND1 SCAND3 SCEL SCFD1 SCG2 SCIN SCMH1 SCN1A SCN3A SCN8A SCOC SCP2 SCRN3 SDHD SDSL SEC14L1 SEC22B SEC31A
SEC61B SEC63 SECISBP2L SEL1L3 SELENOI SELL SEM1 SEMA3C SEMA3D SEMA3E SEMA3F SEMA4A SENP8 SEPHS1 SERINC2 SERINC4 SERPINA11 SERPINA7 SERPINA9 SERPINB5 SERPINB6 SERPINE3 SESN3 SETD4 SETX
SEZ6 SF1 SF3B5 SFI1 SFMBT1 SFTA2 SGCE SGCG SGMS2 SGO2 SGPP1 SGTB SH2D1B SH3BGRL SH3BP2 SH3D19 SH3RF1 SHANK2 SHBG SHCBP1 SIAE SIAH1 SIAH3 SIGLEC6 SIGLEC8
SIMC1 SINHCAF SKA2 SKIC2 SKIL SKP2 SLAMF6 SLAMF7 SLC13A3 SLC14A1 SLC15A1 SLC16A1 SLC16A10 SLC16A12 SLC16A6 SLC16A7 SLC17A2 SLC17A4 SLC19A4P SLC1A4 SLC22A10 SLC22A2 SLC22A4 SLC22A5 SLC22A6
SLC24A1 SLC24A5 SLC25A12 SLC25A24 SLC25A26 SLC25A46 SLC25A48 SLC26A2 SLC26A5 SLC26A7 SLC27A2 SLC28A3 SLC29A1 SLC2A6 SLC30A8 SLC35A4 SLC35G2 SLC35G5 SLC37A1 SLC38A4 SLC39A13 SLC39A6 SLC41A1 SLC41A2 SLC44A5
SLC45A2 SLC49A4 SLC4A8 SLC61A1 SLC6A13 SLC6A5 SLC6A9 SLC7A11 SLC7A2 SLC7A8 SLC8A3 SLC9A4 SLCO1A2 SLCO1B1 SLCO2B1 SLCO6A1 SLF2 SLITRK2 SLITRK4 SLX1A SMAD2 SMAD3 SMAD9 SMAGP SMAP1
SMARCB1 SMARCC2 SMARCD3 SMCO4 SMG6 SMIM19 SMIM21 SMIM3 SMNDC1 SMOX SMUG1 SNAPC5 SNAPIN SNRNP48 SNRPN SNX10 SNX18 SNX21 SORBS1 SOSTDC1 SOX1 SOX12 SOX5 SOX6 SOX9
SP110 SP140 SP7 SPAG11A SPAG11B SPAG6 SPARCL1 SPATA19 SPATA21 SPATA45 SPATS1 SPCS3 SPDYA SPDYE3 SPECC1 SPHK2 SPIN2A SPIN4 SPINK7 SPMIP8 SPON1 SPON2 SPP1 SPP2 SPRR2A
SPRR2D SPRR2F SPRR2G SPRR4 SPSB2 SPSB4 SPTBN1 SRP19 SRPRB SRRM3 SRSF10 SRSF2 SRSF5 SRSF7 SSPN SSR2 ST6GAL1 ST6GAL2 ST6GALNAC3 ST6GALNAC6 ST8SIA1 ST8SIA4 STAG3L4 STAM2 STARD10
STARD4 STARD5 STAT4 STATH STC1 STEAP2 STK11IP STK31 STMN2 STMN4 STRADA STX12 STX16 SUCNR1 SULF1 SULT1A3 SULT1A4 SULT1B1 SUMO1 SUPT20H SUPV3L1 SUSD3 SUSD6 SUV39H2 SVEP1
SWT1 SYAP1 SYBU SYCP1 SYCP3 SYK SYN2 SYNE3 SYNPO2 SYNPR SYNRG SYP SYT11 SYT6 SYTL2 SYTL5 SZT2 TAAR5 TAB1 TAC1 TAF1L TAF5 TAFA1 TAFA2 TAGLN
TANK TARDBP TARP TAS1R1 TAS2R13 TAS2R3 TAS2R38 TAS2R43 TAS2R5 TAS2R50 TAS2R9 TAT TATDN3 TAX1BP1 TBC1D14 TBC1D29P TBC1D7 TBC1D8B TBX22 TBX3 TC2N TCAF2 TCEAL1 TCEAL2 TCEAL7
TCF12 TCF7L1 TCF7L2 TCIM TCP11 TCTN1 TCTN2 TDO2 TDRD12 TDRD3 TDRD5 TDRD6 TDRD7 TECRL TEKT5 TENM1 TENT2 TENT4B TENT5C TERB2 TES TET2 TEX2 TEX261 TEX264
TEX35 TEX55 TFAP2B TFDP2 TFEB TFEC TFG TFRC TGFB1I1 TGFBRAP1 THAP2 THAP3 THEMIS THNSL2 THUMPD3 THYN1 TIA1 TIAM2 TIFAB TIMM13 TIMM21 TIMM23 TIMM9 TINF2 TIPE2
TIPIN TJP2 TLCD5 TLK2 TM4SF4 TM9SF4 TMC5 TMC6 TMC8 TMCC1 TMCC2 TMCO6 TMED10 TMED2 TMED6 TMEM126B TMEM127 TMEM131L TMEM138 TMEM141 TMEM164 TMEM167A TMEM174 TMEM18 TMEM207
TMEM212 TMEM218 TMEM237 TMEM244 TMEM70 TMEM72 TMEM74 TMEM88 TMEM94 TMLHE TMOD2 TMPO TMPRSS11D TMPRSS11E TMPRSS15 TMX4 TNC TNFAIP6 TNFAIP8 TNFRSF11B TNFRSF13B TNFRSF9 TNFSF10 TNFSF11 TNFSF13
TNFSF13B TNFSF15 TNIK TNNI3K TNNT2 TNPO1 TNPO3 TNS2 TOMM22 TOMM40L TOPORS TOR1AIP2 TOX2 TOX3 TOX4 TP53RK TPBG TPCN2 TPGS2 TPR TPST1 TPTE2 TRABD2A TRAF3IP3 TRAM1L1
TRAPPC8 TRERF1 TRIM10 TRIM15 TRIM21 TRIM23 TRIM42 TRIM43 TRIM43B TRIM44 TRIM46 TRIM55 TRIP4 TRIP6 TRMT10A TRMT112 TRMT13 TRMT1L TRMT2B TRPC7 TSC22D1 TSC22D3 TSEN15 TSGA10 TSKS
TSLIG3B TSPAN12 TSPAN13 TSPAN17 TSPAN19 TSPO2 TSPOAP1 TSPYL6 TTC17 TTC21B TTC3 TTC5 TTC9 TTI2 TTLL3 TTLL6 TTPAL TTR TUBA1A TUBAL3 TUBD1 TUT7 TVP23B TVP23C TXLNGY
TXN TXN2 TXNL4A TXNL4B TYW2 TYW3 UACA UBA1 UBA2 UBALD2 UBAP2L UBE2A UBE2D1 UBE2D3 UBE2E1 UBE2NL UBE2V2 UBE4A UBL3 UBL7 UBQLN3 UBR2 UBR7 UBTD2 UBXN11
UCK2 UCP3 UGT1A6 UGT2A1 UGT2B10 UGT2B28 UGT3A1 UMODL1 UNC45A UNKL UPB1 UPK1B UPK3A UQCC2 UQCRFS1 URGCP-MRPS24 USH1C USP20 USP28 USP44 USP48 USP49 USP54 USP6NL USP9Y
USPL1 UST UTP14A VAC14 VAMP3 VANGL1 VANGL2 VBP1 VCPKMT VCX VCX3B VCY VCY1B VEGFD VEPH1 VIM VKORC1L1 VN1R10P VN1R2 VNN2 VPS13A VPS13D VPS29 VPS39 VRTN
VSIG1 VSX2 VWA3B VWA5A VWA8 VWC2L WAPL WARS2 WASF1 WASF3 WASHC2A WASHC2C WASHC3 WBP1 WDR20 WDR41 WDR43 WDR54 WDR5B WDR7 WDR72 WDR74 WDR89 WDR91 WFDC11
WFDC12 WFDC6 WIF1 WIPI1 WIPI2 WNK4 WNT2B WNT8B WRN WSB1 WWC2 WWTR1 XCL2 XCR1 XDH XIRP2 XK XKRX XPO1 XPO6 XPO7 XRCC6 XRN1 YAE1 YARS1
YBEY YIPF6 YPEL3 YTHDC2 YWHAQ YY1AP1 YY2 ZBED11 ZBTB18 ZBTB20 ZBTB21 ZBTB26 ZBTB3 ZBTB32 ZBTB40 ZBTB5 ZC3HAV1L ZCRB1 ZDHHC15 ZDHHC18 ZDHHC2 ZDHHC5 ZDHHC6 ZEB2 ZFC3H1
ZFHX2 ZFHX4 ZFP1 ZFP2 ZFP62 ZHX2 ZIM2 ZIM3 ZKSCAN3 ZKSCAN5 ZMAT3 ZMYM6 ZMYND12 ZNF10 ZNF106 ZNF107 ZNF138 ZNF142 ZNF16 ZNF197 ZNF20 ZNF207 ZNF224 ZNF248 ZNF25
ZNF257 ZNF26 ZNF292 ZNF304 ZNF311 ZNF317 ZNF326 ZNF334 ZNF337 ZNF33A ZNF33B ZNF37A ZNF385B ZNF391 ZNF398 ZNF407 ZNF419 ZNF428 ZNF430 ZNF438 ZNF440 ZNF441 ZNF443 ZNF45 ZNF454
ZNF483 ZNF488 ZNF497 ZNF546 ZNF556 ZNF559 ZNF563 ZNF565 ZNF568 ZNF573 ZNF575 ZNF586 ZNF589 ZNF592 ZNF594 ZNF596 ZNF600 ZNF620 ZNF625 ZNF627 ZNF644 ZNF669 ZNF677 ZNF680 ZNF682
ZNF688 ZNF69 ZNF714 ZNF763 ZNF772 ZNF780B ZNF782 ZNF785 ZNF799 ZNF800 ZNF821 ZNF830 ZNF844 ZNF850 ZNF880 ZNF91 ZNF92 ZNG1A ZNG1B ZNG1C ZNG1E ZPBP ZPLD1 ZSCAN10 ZSCAN18
ZSCAN25 ZSCAN31 ZSWIM2 ZW10 ZZZ3

Gene set: POU2F2
POU class 2 homeobox 2. The protein encoded by this gene is a homeobox-containing transcription factor of the POU domain family. The encoded protein binds the octamer sequence 5'-ATTTGCAT-3', a common transcription factor binding site in immunoglobulin gene promoters. Several transcript variants encoding different isoforms have been found for this gene. [provided by RefSeq, Oct 2011] (NCBI Entrez Gene Database, 5452)
Link: http://www.ncbi.nlm.nih.gov/gene/5452
